Organism: Mus musculus
Source: UniBind robust binding sites (part 5 of 5)
Method: ChIP-seq peaks with a well-placed motif match, within 1000 bases of a transcription start site; from most of the collection's experiments

Genes with a site, most supported first, continued:
Commd7, Bpifa3, Cdk5rap1, Pxmp4, Chmp4b, Dynlrb1, Acss2, Spag4, Cpne1, Rbm12, Gm28036, Cnbd2, Scand1, Gm14169, Tgif2, 5730471H19Rik, Ndrg3, Mtcl2, Samhd1, Rpn2, Mroh8, Tgm2, Slc32a1, Gm14204, Gm14205,
Dhx35, Gm14221, Plcg1, Lpin3, Gm16751, ENSMUSG00000082514, L3mbtl1, Mybl2, ENSMUSG00000087129, Stk4, Gm11455, Kcns1, Matn4, Dnttip1, Wfdc3, Ube2c, ENSMUSG00000086453, Snx21, Zswim1, Trp53rka, ENSMUSG00000092796, ENSMUSG00000085129, ENSMUSG00000093063, Arfgef2, Cse1l,
Stau1, Gm11472, ENSMUSG00000083436, Slc9a8, Spata2, Gm11475, Ptpn1, Ripor3, Gm14236, Pard6b, Gm52960, Mocs3, Dpm1, ENSMUSG00000093752, Sall4, AY702102, Cyp24a1, Gm14641, Rtf2, LOC118568483, Pmepa1, Pmepa1os, ENSMUSG00000098342, ENSMUSG00000098535, Ctsz,
ENSMUSG00000084795, Phactr3, Mtg2, Gm17180, Osbpl2, Rps21, Mir3091, Cables2, Gata5, Gid8, Ythdf1, Srms, Uckl1, Sox18, Pcmtd2, Polr3k, Gm32496, Hey1, Gm16337, Pag1, Ralyl, E2f5, Rbis, Ca2, Cyp7b1,
Pde7a, Hps3, Gyg1, Ghsr, Mecom, Lrriq4, Sec62, Skil, Cldn11, Zmat3, Gm37123, Gm37592, Gm37640, Usp13, Pex5l, Ccdc39, ENSMUSG00000106584, ENSMUSG00000092242, Gm29135, Gm42693, Atp11b, Dcun1d1, ENSMUSG00000085655, Anxa5, 1810062G17Rik,
Mir7009, Smim43, Exosc9, Afg2a, Nudt6, Spry1, Gm42922, ENSMUSG00000106441, Fat4, ENSMUSG00000086181, Plk4, Mfsd8, Abhd18, Gm2011, 6430590A07Rik, Larp1b, Pcdh18, Gm37692, Gm37261, Gm37170, Gm20402, Cog6, Frem2, Ufm1, Supt20,
Tm4sf1, Commd2, Pfn2, Serp1, Eif2a, Clrn1, Igsf10, Gm38186, ENSMUSG00000102564, Mme, Gm38233, Shox2, Rsrc1, Mlf1, Gm17402, Gm42568, Rarres1, Mfsd1, Iqcj, Iqschfp, Gm37558, Kpna4, Nmd3, Slitrk3, Pdgfc,
Gucy1a1, Map9, Plrg1, Dchs2, Fhdc1, Rps3a1, Gm37933, Cd1d1, Etv3, Mrpl24, Mettl25b, Isg20l2, Crabp2, Nes, 1700113A16Rik, Tmem79, Smg5, ENSMUSG00000096792, ENSMUSG00000078691, Pmf1, Gm37584, Lamtor2, Rxfp4, Fdps, Scamp3,
Entrep3, Thbs3, Mtx1, ENSMUSG00000086389, Pygo2, Kcnn3, Crtc2, Npr1, Snapin, Ivl, Lingo4, Pogz, Gm15265, ENSMUSG00000085956, Ensa, Adamtsl4, Rprd2, BC028528, Mtmr11, Bola1, Gm42743, Gm20628, H2bc18, Rbm8a, 6330549D23Rik,
Pex11b, Gm42957, Ankrd35, Bcl9, Prkab2, Gm42820, Phgdh, ENSMUSG00000106227, Atp1a1, A230001M10Rik, Sike1, Rsbn1, Phtf1, Phtf1os, Gm42696, Slc16a1, Rhoc, Ddx20, Rap1a, AI504432, ENSMUSG00000084640, Slc6a17, ENSMUSG00000089664, Gnai3, Gm43435,
ENSMUSG00000092718, Taf13, Stxbp3, Gm43097, Gm13865, Rnpc3, Slc35a3, Plppr5, Snx7, ENSMUSG00000104678, ENSMUSG00000104902, ENSMUSG00000084674, A730020M07Rik, Arhgap29, Bcar3, Arln, 4933405D12Rik, Usp53, Mettl14, Ndst3, Tram1l1, Arsj, Camk2d, Gm43322, Gm42970,
Fam241a, Pitx2, Gm43072, Egf, Pla2g12a, Mcub, Gm42663, Rpl34, Gm42997, Gm43524, Hadh, Aimp1, Tbck, Ints12, Gstcd, Mir1895, ENSMUSG00000097911, ENSMUSG00000097031, Cenpe, Bdh2, Manba, Nfkb1, 1700030L20Rik, Mttp, Metap1,
Rap1gds1, Kyat3, Pkn2, 9530052C20Rik, Gm43646, ENSMUSG00000106416, Selenof, Hs2st1, ENSMUSG00000106424, Gm16215, Ddah1, 2410004B18Rik, Syde2, Dnai3, Lpar3, Ssx2ip, Ctbs, Gm16325, ENSMUSG00000048652, Gm43573, ENSMUSG00000106515, Ptgfr, Gm43618, Gipc2, ENSMUSG00000097293,
Miga1, Ak5, ENSMUSG00000099114, Rabggtb, ENSMUSG00000065463, Gm43400, Acadm, Slc44a5, Tyw3, Erich3, ENSMUSG00000083122, 1810013D15Rik, Cth, Srsf11, Lrrc40, Gm43362, Wls, Tmem68, Tgs1, Lyn, Rps20, Gm24016, Ubxn2b, Rab2a, Virma,
Rad54b, Gem, Cibar1, Pip4p2, Ripk2, Parail, Ggh, Pnisr, ENSMUSG00000099150, Mms22l, Fut9, Map3k7, Pm20d2, Pnrc1, Rngtt, Gm11934, Smim8, Aptx, Smu1, Spink4, Bag1, Chmp5, Myorg, Arid3c, Sigmar1,
Phf24, Pigo, Atp8b5, Tesk1, Fam221b, Tmem8b, Gm829, Gm12410, ENSMUSG00000085876, Aldh1b1, Xpa, Foxe1, ENSMUSG00000087383, Trmo, Tmeff1, Grin3a, Lexis1, Fsd1l, Fktn, Zfp462, Klf4, Ctnnal1, Epb41l4b, Ptpn3, Svep1,
Dnajc25, ENSMUSG00000092345, Gng10, Zfp37, Slc31a1, Whrn, Gm11216, Astn2, Brinp1, Tle1, C630043F03Rik, Dmac1, Ptprd, Mpdz, Zdhhc21, ENSMUSG00000087592, Psip1, Adamtsl1, Saxo1, ENSMUSG00000085108, Rraga, Plin2, Gm13273, ENSMUSG00000087659, Dmrta1,
Plaa, ENSMUSG00000052767, Jun, Junos, Hook1, 9530080O11Rik, Cyp2j13, Nfia, Kank4, ENSMUSG00000092763, Raver2, Gm24468, Jak1, Ak4, Leprot, Mier1, Dnai4, Dhcr24, Pars2, Ssbp3, ENSMUSG00000085581, 4933424M12Rik, Czib, Cpt2, Podn,
ENSMUSG00000083783, Cc2d1b, Gm12743, Txndc12, Kti12, Rab3b, Calr4, Eps15, Faf1, Trabd2b, Foxd2, Foxd2os, Mob3c, Gm12951, ENSMUSG00000082592, Ccdc17, C530005A16Rik, Nasp, Akr1a1, Ptch2, Eri3, Dmap1, Slc6a9, B4galt2, Gm12841,
St3gal3, Kdm4a, Med8, Szt2, Elovl1, Ebna1bp2, Cfap57, Ppcs, Zmynd12, Gm8439, Zfp69, Col9a2, Mfsd2a, ENSMUSG00000086443, Mycl, Ppie, Macf1, Mir6398, Maneal, Cdca8, Airim, Snip1, Meaf6, Gm12932, Grik3,
Oscp1, Gm25323, Map7d1, Adprs, Ago3, Ago1, Ago4, Clspn, AU040320, Ncdn, Zmym6, Smim12, Gm12968, Ak2, Tmem234, Eif3i, Dcdc2b, Kpna6, 1700003M07Rik, Adgrb2, Pef1, Tinagl1, Serinc2, Zcchc17, Snrnp40,
Nkain1, Pum1, LOC108168713, Srsf4, Gm12992, Epb41, ENSMUSG00000084869, ENSMUSG00000083368, ENSMUSG00000080615, Rcc1, Phactr4, Sesn2, Dnajc8, ENSMUSG00000087911, Tmem222, Zdhhc18, Gm13061, Sh3bgrl3, Cep85, Catsper4, Gm30191, 1700021N21Rik, Aunip, Mtfr1l, Selenon,
Syf2, Clic4, Srrm1, Srsf10, Fuca1, Lypla2, ENSMUSG00000059291, Id3, E2f2, Hnrnpr, Zbtb40, Cdc42, Usp48, Alpl, Ddost, Cda, Htr6, Micos10, Capzb, Akr7a5, Slc66a1, Gm52956, Mrto4, Emc1, Mir7020,
Rcc2, Fbxo42, Cplane2, ENSMUSG00000103366, Arhgef19, Zbtb17, Spen, Fblim1, AI507597, Slc25a34, Casp9, Tmem51, Tmem51os1, Gm13062, ENSMUSG00000110067, Lrrc38, Dhrs3, Miip, Fv1, Plod1, Nppa, ENSMUSG00000083473, Draxin, Casz1, Cenps,
Ube4bos2, Ube4b, Lzic, Nmnat1, Clstn1, Pik3cd, Tmem201, Gm13070, Rere, Slc45a1, Rps15a-ps3, Errfi1, Tnfrsf9, Gm13090, Hes2, Gm13096, ENSMUSG00000098385, Hes3, Icmt, Gm13645, Gm833, Gm13174, A430005L14Rik, Dffb, Cep104,
Tnfrsf14, Gabrd, Gnb1, Mib2, Mxra8, Dvl1, Acap3, Pusl1, Tnfrsf4, Plekhn1, Lrrd1, Steap1, Gm15459, Steap4, ENSMUSG00000105068, Rundc3b, Sema3d, Sema3c, 4921504A21Rik, Phtf2, Tmem60, Rsbn1l, A630072M18Rik, Ptpn12, Fam185a,
Ccdc146, Lrrc17, Reln, ENSMUSG00000088359, Gm43566, Pus7, Tomm7, Abcb8, Cdk5, Agap3, Abcf2, Prkag2os2, 2900005J15Rik, Gm43611, En2, 9530036O11Rik, Shh, Ube3c, Dnajb6, ENSMUSG00000053121, Garem2, 3110082J24Rik, Hadha, Hadhb, Selenoi,
Otof, Gm9899, Agbl5, Ucn, Ppm1g, Ift172, AI839979, Gm43312, Ctbp1, Gm43851, Fam53a, ENSMUSG00000097271, Slbp, ENSMUSG00000106834, Nsd2, Nelfa, Nat8l, Poln, Haus3, Zfyve28, Cfap99, Sh3bp2, Slc75a1, Htt, Gm43791,
Dok7, Lrpap1, 4930478P22Rik, ENSMUSG00000103608, Sh3tc1, Afap1, Sorcs2, Grpel1, 2210406O10Rik, Gm42507, Bloc1s4, Gm43701, Man2b2, Msx1, Gm20052, Zbtb49, Lyar, Hs3st1, Prom1, ENSMUSG00000072962, Gm42983, Tapt1, Gm42984, Qdpr, Lap3,
Fam184b, 9630001P10Rik, ENSMUSG00000105459, Gm43648, Lgi2, Pi4k2b, Anapc4, Tbc1d19, Gm17977, Nwd2, ENSMUSG00000104868, Gm43721, Gm43837, Tlr6, Gm43290, Nsun7, Phox2b, Tmem33, Gm40314, ENSMUSG00000085363, Kctd8, ENSMUSG00000093129, Commd8, ENSMUSG00000085657, Chic2,
Pdgfra, Kit, ENSMUSG00000107061, Gm28865, Srd5a3, Adgrl3, Epha5, Csn3, Mthfd2l, Rchy1, Thap6, Cdkl2, G3bp2, Sdad1, Cxcl10, Nup54, Cnot6l, Mrpl1, Anxa3, Paqr3, ENSMUSG00000104545, Bmp3, ENSMUSG00000090006, 4930522N08Rik, 5430416N02Rik,
ENSMUSG00000098711, ENSMUSG00000098793, Gm42690, ENSMUSG00000088742, Gm36793, Gm17978, ENSMUSG00000104684, Ptpn13, Aff1, Pkd2, Lrrc8c, Gm32921, Ephx4, Gm42902, Gm43592, Evi5, Dr1, ENSMUSG00000072769, Tmem271rt, Atp5me, ENSMUSG00000118523, Pcgf3, Cplx1, Crlf2, Gm15446,
Plcxd1, Golga3, ENSMUSG00000086247, Galnt9, Ep400, Gm15559, Pus1, Gm42778, C130026L21Rik, Gm16019, E130006D01Rik, Gm42488, Crybb1, Gm43094, Mir7229, Wscd2, Cmklr1, Ficd, Coro1c, ENSMUSG00000065320, Usp30, Alkbh2, Myo1h, Mmab, Mvk,
Fam222a, ENSMUSG00000107256, Sppl3, Rpl37rt, Mlec, Rnf10, Coq5, Srsf9, Cox6a1, ENSMUSG00000107288, Msi1, Gm43231, Sirt4, ENSMUSG00000086849, Rplp0, Ccdc60, BC051077, Wsb2, Ksr2, Fbxo21, ENSMUSG00000088085, Gm43051, Tbx5, Sdsl, Plbd2,
Slc8b1, Ddx54, Rita1, Cfap73, Rasal1, Gm15749, Rph3a, Gm42930, Gm42917, Mapkapk5, Adam1a, Gm42878, Atxn2, Pptc7, Fam216a, Gpn3, P2rx7, Rnf34, Orai1, ENSMUSG00000106555, Gm43412, Morn3, Rhof, Psmd9, Vps33a,
Abcb9, Arl6ip4, Kmt5a, Rilpl1, Gm43034, Tmed2, Tctn2, Atp6v0a2, Ccdc92, Rflna, Gm42633, Dhx37, Gm42817, Stx2, Ran, Sfswap, ENSMUSG00000104873, Zfp11, Chchd2, Asl, Tmem248, Gm6598, Galnt17, Gm42989, Gm43018,
Gm42626, Rcc1l, B230377A18Rik, Gm43481, Lat2, Eif4h, Tmem270, ENSMUSG00000107322, Gm50473, Mettl27, 9030607J07Rik, Wbscr25, Abhd11, Abhd11os, Stx1a, Mlxipl, Bcl7b, Fzd9, Hspb1, Dtx2, Rasa4, Gm42456, Mir8116, Slc12a9, Pop7,
9130604C24Rik, Gnb2, ENSMUSG00000090873, ENSMUSG00000029720, Fbxo24, Agfg2, Nyap1, Zscan21, Cops6, Mblac1, Trappc14, 6330418K02Rik, Gal3st4, Zfp157, Pdgfa, Dnaaf5, ENSMUSG00000086873, Gper1, Uncx, Mad1l1, Eif3b, Brat1, Amz1, Gna12, Sdk1,
Ap5z1, Mmd2, Wipi2, Slc29a4, ENSMUSG00000090981, Zfp12, Zfp316, Ints15, Gm42501, Gm43397, Kdelr2, Gm20635, Daglb, Rac1, Aimp2, ENSMUSG00000079109, Lmtk2, Tecpr1, Gm43267, Baiap2l1, Dmrt1i, Tmem130, Cdk8, Rasl11a, Pomp,
Slc46a3, Gm42788, Alox5ap, Gm43151, ENSMUSG00000106674, B3glct, Gm43450, ENSMUSG00000106738, N4bp2l1, N4bp2l2, Rfc3, Hepacam2, Gng11, Peg10, Pon2, Pdk4, Sem1, Asns, Glcci1, Coxfa4, Mdfic, Cav2, Cav1, Gm43228, Ing3,
Wnt16, Fam3c, Fezf1, Zfp800, Arf5, Snd1, Gm37940, LOC118567373, Calu, ENSMUSG00000104796, Ccdc136, Tnpo3, Ube2h, 1700095J07Rik, ENSMUSG00000087846, 1700012C14Rik, ENSMUSG00000086854, Mest, Copg2, ENSMUSG00000085321, Klf14, Lncpint, Mkln1, Mkln1os, Podxl,
Plxna4, Slc35b4, Cnot4, Ptn, Creb3l2, Ubn2, Clec2l, Hipk2, 1700025N23Rik, Gm26008, Mkrn1, Gm10244, 8030453O22Rik, Gm37673, Dennd11, Tcaf2, Ezh2, Rny3, Zfp786, Zfp777, ENSMUSG00000092928, Zfp746, Zfp467, Zfp862-ps, Igf2bp3,
Gsdme, ENSMUSG00000118645, Skap2, Gm44077, Hoxa5, Mir196b, Hibadh, Gm24355, Gm4872, Prr15, 9130019P16Rik, Wipf3, Ggct, Avl9, Kbtbd2, ENSMUSG00000108080, Vmn1r4, Ppm1k, Vopp1, Ccser1, ENSMUSG00000097924, Grid2, ENSMUSG00000108242, Atoh1, Ndnf,
Rmnd5a, Gm44186, Mrpl35, Immt, Gm44771, St3gal5, ENSMUSG00000108371, Usp39, Mat2a, Particl, Tcf7l1, Gm26640, Dnah6, Lrrtm1, ENSMUSG00000086739, Gm44202, Pole4, Hk2, Mrpl53, ENSMUSG00000087578, Mogs, Wbp1, Ino80b, Mthfd2, Stambp,
Tex261, Nagk, Spr, Tprkb, Nat8f1, Dusp11, Gm44089, Tia1, ENSMUSG00000101655, Gmcl1, Gm44036, Gm44415, Isy1, Copg1, Hmces, Gm26636, Rpn1, Ruvbl1, Mgll, ENSMUSG00000097730, Podxl2, Gm44207, Txnrd3, Zxdc, Gm44105,
Iqsec1, Gm44278, Tmem43, Chchd4, Gm45218, Nr2c2, Adamts9, Slc25a26, Tafa4, Tmf1, Gpr27, Gm23234, Gm44107, Trnt1, Crbn, ENSMUSG00000098674, 0610040F04Rik, Edem1, Grm7, Gm20387, Gm44193, Setd5, Gt(ROSA)26Sor, Mtmr14, Brpf1,
Gm43935, Prrt3, Vhl, Gm43912, Tatdn2, Ghrl, Gm44033, Sec13, Gm15082, Hrh1, ENSMUSG00000107411, Raf1, ENSMUSG00000107994, Mir7660, Plxnd1, Alox5, Cxcl12, ENSMUSG00000071237, Hnrnpf, Gm43863, Csgalnact2, Ret, Zfp248, Zfp9, Adipor2,
Wnt5b, Fbxl14, Rad52, ENSMUSG00000097831, Mical3, Usp18, Slc6a13, M6pr, 1700063H04Rik, Pex5, C1ra, Phb2, Emg1, Ptpn6, Grcc10, Rnu7, Spsb2, Zfp384, Ing4, Gm44597, Lpar5, Tapbpl, Ntf3, Kcna6, Ndufa9,
Gm43636, 4921513H07Rik, ENSMUSG00000056771, Gm44000, Clec12b, Mansc1, Borcs5, Dusp16, 2810454H06Rik, Ddx47, Grin2b, Gm26653, Plbd1, Ptpro, Strap, ENSMUSG00000089558, Aebp2, Etnk1, Sox5, Sspn, Gm44086, Tm7sf3, ENSMUSG00000107964, Mansc4, Klhl42,
Ccdc91, ENSMUSG00000072660, ENSMUSG00000108148, Gm44022, Ipo8, 2610017A05Rik, Gm15780, Dennd5b, Amn1, Resf1, Gm44151, Gm44920, Oscar, Cnot3, ENSMUSG00000085039, Rps9, Leng9, Kmt5c, Ube2s, Gm44983, Sbk3, Zfp524, Fiz1, Gm44973, Zfp784,
Rasl2-9, Zfp444, Gm45069, Zfp667, ENSMUSG00000109080, Zfp582, Zfp78, Vmn1r80, Zfp551, Zfp606, Zscan18, ENSMUSG00000109594, Zfp110, Rnf225, Zbtb45, Mzf1, Nlrp5-ps, Dhx34, Bbc3, Gm29443, Gm44589, Slc1a5, Calm3, Ppp5c, ENSMUSG00000074355,
Sympk, Foxa3, Dmwd, Fbxo46, Qpctl, Snrpd2, ENSMUSG00000097266, Fosb, Ercc1, Polr1g, Ppp1r13l, Gm23099, Trappc6a, Bloc1s3, Tomm40, Lncob1, Nectin2, Zfp180, Zfp61, ENSMUSG00000088354, Pinlyp, Xrcc1, Mir7046, Grik5, Zfp574,
D930028M14Rik, Cic, Pafah1b3, Lipe, 4732471J01Rik, Dmac2, Ltbp4, Shkbp1, Sertad1, Psmc4, Dyrk1b, Eid2b, Supt5, Nccrp1, Pak4, Fbxo27, Sirt2, Nfkbib, Ech1, Capn12, Actn4, Fam98c, ENSMUSG00000099098, Psmd8, ENSMUSG00000063623,
Zfp82, Zfp382, Tbcb, Polr2i, Clip3, Alkbh6, E130208F15Rik, Hspb6, Lin37, Kmt2b, Mir3569, Rbm42, Tmem147, Tmem147os, Usf2, Gm17077, ENSMUSG00000097750, Scn1b, Uba2, Lsm14a, ENSMUSG00000086184, ENSMUSG00000108732, Cebpg, ENSMUSG00000108333, Lrp3,
Cep89, Faap24, Zfp507, E130304I02Rik, Gm28514, Gm38340, Zfp536, Plekhf1, 2610021A01Rik, Zfp788, Zfp141, Zfp975, Etfb, Etfbl, Zfp719, 1700028J19Rik, 2410002F23Rik, Gm28496, Syt3, Lrrc4b, ENSMUSG00000108322, Pold1, Nr1h2, Kcnc3, ENSMUSG00000109491,
Atf5, ENSMUSG00000074141, Nup62, Pnkp, ENSMUSG00000109198, Ap2a1, Bcl2l12, Scaf1, Rras, Fcgrt, Kash5, Dkkl1, Trpm4, Snrnp70, Gys1, Ruvbl2, Hsd17b14, Sphk2, Rpl18, Lmtk3, Cyth2, Gm45444, Grin2d, Gm45674, Abcc8,
Myod1, Gm45311, ENSMUSG00000109624, Gtf2h1, Hps5, Ldha, Uevld, Spty2d1, Gm32031, Ptpn5, Zdhhc13, Gm45207, Slc6a5, Ano5, Slc17a6, Cyfip1, Rps12l1, Gabrb3, Gm38393, Snrpn, Snurf, Magel2, Gm44718, Gm44627, Gm20457,
Fan1, Tars3, Selenos, Gm45081, Gm44753, Lrrc28, Gm39027, Igf1r, Arrdc4, ENSMUSG00000108821, ENSMUSG00000108345, A730056A06Rik, Chd2, Gm44734, Sv2b, 1500012K07Rik, Gm44835, Mrps11, Mrpl46, Gm44815, Hapln3, Rlbp1, Fanci, Pex11a, Wdr93,
Arpin, Gm21057, Idh2, Ttll13, Unc45a, Hddc3, Man2a2, Gm44851, Gm44931, Gm15880, Fsd2, Whamm, 3110040N11Rik, Gm45845, Gm45016, Tm6sf1, Hdgfl3, Efl1, Saxo2, Cemip, Gm44826, Arnt2, Nox4, Grm5, Gm6240,
Me3, ENSMUSG00000092071, Ccdc81, Hikeshi, Picalm, 2310010J17Rik, Tmem126a, Gm44907, ENSMUSG00000098805, Ccdc90b, Fam181b, Tenm4, ENSMUSG00000089259, Ints4, Aamdc, ENSMUSG00000097749, Acer3, Wnt11, Uvrag, Gm45185, Gm18943, Lipt2, Gm44571, Ucp2, Gm44953,
ENSMUSG00000109171, ENSMUSG00000073985, Anapc15, Lamtor1, Tomt, Il18bp, Rhog, Trim21, Or51s1, Or52n4, ENSMUSG00000109609, Gm22504, Mrpl17, Lmo1, Snora3, Gm24888, ENSMUSG00000105232, Akip1, Tmem9b, 4930431P19Rik, Adm, Rnf141, ENSMUSG00000085049, Tead1, ENSMUSG00000101755,
Pde3b, 4933406I18Rik, ENSMUSG00000087621, ENSMUSG00000108650, Nucb2, 4732496C06Rik, Xylt1, Gm45153, Tmc5, Gm45236, Gde1, Ccp110, Vps35l, ENSMUSG00000108979, Knop1, Iqck, Thumpd1, Gm32916, Eef2k, Igsf6, 1700025J12Rik, 4933432K03Rik, ENSMUSG00000053081, Usp31, Scnn1g,
Gm45847, Gm45846, Slc5a11, Hs3st4, Gm27040, 3100003L05Rik, Kdm8, Nsmce1, Gsg1l, Rabep2, Atxn2l, Bola2, Slx1b, Aldoa, Gm57854, Fimp1, Doc2a, Maz, Kif22, Cd2bp2, Mylpf, Tbc1d10b, Zfp771, Zfp768, Fbrs,
Srcap, Zfp629, Gm44760, Setd1a, Armc5, Tial1, Gm32816, Bag3, Inpp5f, Plpp4, ENSMUSG00000108481, Ate1, Nsmce4a, 2310057M21Rik, Hmx2, Gpr26, Chst15, Gm45671, Gm28747, Dhx32, Fank1, D7Ertd443e, Insyn2a, Gm45280, Ebf3,
Tcerg1l, Bnip3, Kndc1, Spef1l, Or6ae1, Or13a21, ENSMUSG00000110169, Or13a20, Ric8a, Gm45785, Sirt3, Psmd13, Cox8b, Hras, Lrrc56, Phrf1, Irf7, Sct, Rplp2, Snora52, Ap2a2, Krtap5-26, Krtap5-24, Krtap5-1, Krtap5-4,
Ifitm10, Mrpl23, Ins2, Tspan32os, ENSMUSG00000099240, Kcnq1ot1, Tnfrsf22, Cttn, Ppfia1, Fgf3, Pnpla6, Fcor, Gm39121, Trappc5, Gm45231, Gm7407, Map2k7, Gm49320, Ccl25, Elavl1, ENSMUSG00000109515, ENSMUSG00000108941, Efnb2, ENSMUSG00000040467, Gm44516,
Gm32540, B930025P03Rik, 3930402G23Rik, Naxd, Tex29, Gm45560, ENSMUSG00000109582, Mcf2l, Cul4a, Pcid2, Adprhl1, Slc9d1, Dcun1d2, ENSMUSG00000107742, Gas6, Cfap97d2, Fbxo25, Kbtbd11, ENSMUSG00000109625, Csmd1, Ckap2, Vps36, Mrps31, Gm45453, Vdac3,
Ikbkb, Ank1, Gpat4, ENSMUSG00000103925, Gm30692, Adam9, Tm2d2, Plpp5, Lsm1, Bag4, Zfp703, Gm45371, Erlin2, Adgra2, Brf2, Rab11fip1, ENSMUSG00000109953, Chrnb3, Mak16, LOC139432820, Wrn, Purg, Ppp2cb, Gsr, Eri1,
5430403N17Rik, Prag1, Trmt9b, AI429214, ENSMUSG00000081316, Fgf20, Micu3, Mir7666, Zdhhc2, Slc7a2, B430010I23Rik, Asah1, Tlr3, Gm45542, Gm45458, Ccdc110, Slc25a4, Helt, Acsl1, Casp3, Primpol, Wwc2, Dctd, Neil3, Sap30,
Hmgb2, ENSMUSG00000110419, Aadat, Hpf1, Cbr4, Spock3, Tmem192, Gm45242, Npy1r, Nat3, Atp6v1b2, Slc18a1, Gm10033, Zfp868, Zfp964, Zfp869, Gm20422, Atp13a1, Lpar2, Borcs8, Rfxank, Homer3, Upf1, Klhl26, Rex1bd,
Isyna1, Gm45546, Pgpep1, Jund, Iqcn, Mpv17l2, Arrdc2, Ccdc124, Ocel1, Dda1, Zfp617, Fam32a, ENSMUSG00000093276, Tom1, Gm45822, Rasd2, ENSMUSG00000074235, Ednra, 1700092C02Rik, Ttc29, Pou4f2, Slc10a7, 1700011L22Rik, Gm39288, ENSMUSG00000094594,
Anapc10, Abce1, Hhip, Gypa, Smarca5, Gab1, ENSMUSG00000109587, Gm45538, Gm25138, Rnf150, Mir1668, Mir8111, ENSMUSG00000074215, Rfx1, C330011M18Rik, Dcaf15, Brme1, Cc2d1a, D8Ertd738e, Yju2b, Cacna1a, ENSMUSG00000086067, Best2, Man2b1, Cks1brt,
Vps35, Orc6, Itfg1, Phkb, N4bp1, ENSMUSG00000098434, Gm10637, Brd7, Mir8110, Gm19935, Gm45666, Rpgrip1l, Fto, ENSMUSG00000090778, ENSMUSG00000110216, Irx3, ENSMUSG00000046413, Irx5, Mmp2, ENSMUSG00000110534, Gm45804, Gm15889, Herpud1, Gm15890, Cpne2,
Cx3cl1, Ciapin1, Coq9, Katnb1, Kifc3, Gm31224, Gm31036, Mmp15, Csnk2a2, 4933406B17Rik, Ndrg4, ENSMUSG00000110661, Slc38a7, Cdh11, Gm10631, Gm45892, Cklf, Nae1, Ca7, Nol3, Fhod1, Slc9a5, Hsd11b2, Ripor1, Ctcf,
Agrp, Gm5914, Edc4, Pskh1, Lcat, Slc7a6os, Prmt7, Zfp90, ENSMUSG00000060019, Vps4a, Gm16208, Cog8, Nip7, Terf2, Mir7075, Nfat5, Wwp2, Mir140, Psmd7, Gm38042, D030068K23Rik, Ist1, Ap1g1, Phlpp2, Gm17344,
Cmtr2, Mtss2, Clec18a, Glg1, Wdr59, Zfp1, Bcar1, Adamts18, 4933408N05Rik, Wwox, Gm16118, Gm20694, Gm45776, Hsbp1, Dnaaf1, Hsdl1, Meak7, Klhl36, Usp10, ENSMUSG00000092329, Clmb, Irf8, Zcchc14, ENSMUSG00000098109, Ca5a,
Snai3, Cdt1, ENSMUSG00000110523, Gm45743, Gm45894, Sult5a1, Chmp1a, Spata33, Cdk10, Vps9d1, Zfp276, Tcf25, Dbndd1, Drc4, Rab4a, Ccsap, Galnt2, Pgbd5, Cog2, Tsnax, Gm16237, Ntpcr, Tarbp1, Gm26397, Tomm20,
Gm32856, Gucy1a2, Casp1, Dync2h1, Dcun1d5, Birc2, Yap1, Gm45494, Arhgap42, ENSMUSG00000111061, Mir6237, Maml2, Mtmr2, Gm47564, ENSMUSG00000111097, Amotl1, Mre11a, Ankrd49, Panx1, Med17, Gm5119, Chordc1, Zfp266, Pin1, Olfm2,
Ppan, Gm24067, Gm23008, Dnmt1, Mrpl4, Mir1900, Gm47079, Gm26592, Pde4a, Kri1, Dnm2, Tmed1, Smarca4, Angptl8, Gm47873, Zfp809, Rp9, Bbs9, Septin7, Glb1l2, Vps26b, Ncapd3, Gm48796, Jam3, Igsf9b,
ENSMUSG00000097701, Prdm10, 4930517E14Rik, Nfrkb, Arhgap32, Gm31871, Ets1, Gm27240, Srpra, Foxred1, ENSMUSG00000066771, Cdon, Gm25630, Gm48717, Scn3b, Gm21915, Gm16095, Bsx, ENSMUSG00000111462, Grik4, ENSMUSG00000111133, Oaf, Gm29909, Usp2, Mcam,
ENSMUSG00000097617, Hinfp, C2cd2l, Hyou1, ENSMUSG00000111088, Slc37a4, Gm26306, Upk2, Gm47204, Cxcr5, Ddx6, Tmem25, Gm48702, Gm26249, Atp5mg, ENSMUSG00000111082, Gm20612, 4833428L15Rik, Bace1, Zpr1, ENSMUSG00000111236, ENSMUSG00000094893, Cadm1, Zw10, ENSMUSG00000105991,
Gm39336, Pts, Gm47077, 2310030G06Rik, Alg9, Rdx, Zc3h12c, Ddx10, Cul5, Slc35f2, Elmod1, Cib2, Acsbg1, Psma4, AY074887, Chrna5, Chrnb4, Nrg4, Tmem266, Tspan3, Gm26868, Ptpn9, Prmt2ip, Ppcdc, Csk,
Arid3b, Stra6, Islr2, Insyn1, Hexa, Parp6, Gm20275, Lrrc49, ENSMUSG00000095956, Coro2b, Pias1, Smad3, Smad6, Rpl4, Zwilch, Map2k1, Tipin, Megf11, Hacd3, Igdcc4, Pdcd7, Mtfmt, Pif1, Zfp609, Snx22,
Aph1c, Gm17098, Rab8b, Mir190a, Foxb1, Bnip2, Gm28731, Polr2m, Cgnl1, ENSMUSG00000096559, Rsl24d1, Gm16551, Arpp19, Gnb5, ENSMUSG00000111348, Gm5366, ENSMUSG00000109032, Hcrtr2, Gclc, Elovl5, Cgas, Mto1, Gm17324, Eef1a1, Filip1,
Gm27225, Mei4, Sh3bgrl2, Elovl4, Bckdhb, Gm36278, Tpbg, Ube3d, Dop1a, Rwdd2a, Pgm3, Snap91, Nt5e, Snx14, Snhg5, ENSMUSG00000095772, Tbc1d2b, Zic4, Mir6386, Plod2, B430319G15Rik, 4933400C23Rik, Paqr9, Trpc1, Atp1b3,
ENSMUSG00000101615, Rasa2, ENSMUSG00000085541, Slc25a36, Nck1, Cep63, Anapc13, 4932413F04Rik, Atp2c1, Wdr82, Rpl29, Grm2, Rbm15b, Gm23595, Gm17141, Tmem115, Nprl2, Cyb561d2, Hyal2, Hyal1, Rbm5, Gm23856, Cdhr4, Amigo3, Dag1,
Nicn1, Usp19, Mir425, Wdr6, P4htm, Gm24259, Gm37714, ENSMUSG00000103785, Col7a1, Trex1, Ccdc51, Tma7, Plxnb1, Gm7628, Smarcc1, Gm42775, Elp6, Kif9, Klhl18, Setd2, Pth1r, Myl3, Ccrl2, Lrrfip2, Mlh1,
Epm2aip1, 4930545L08Rik, Fbxl2, Susd5, Trim71, Cmtm7, Cmtm8, Gpd1l, ENSMUSG00000111398, Gm31410, Cmc1, Gm17399, ENSMUSG00000098161, Eomes, Gm33460, Golga4, Gm45897, Itga9, Ctdspl, Gm2415, Plcd1, Dlec1, Oxsr1, Acaa1a, Acvr2b,
Scn11a, Wdr48, Gm2449, Rpsa, Entpd3, Mir7090, Gm17157, Ulk4, ENSMUSG00000110863, Gm47092, Trak1, Cck, Vipr1, Lyzl4, Sec22c, Klhl40, Gm47108, Ccdc13, Pomgnt2, ENSMUSG00000111873, Snrk, Ano10, Gm47128, 9530059O14Rik, 1110059G10Rik,
Kif15, Tmem42, Gm9856, Gm49323, Tmem158, Akap4, Usp27x, Gm14379, 2010204K13Rik, Plp2, Gpkow, Praf2, Tfe3, Gripap1, Porcn, B630019K06Rik, Dynlt3, Gm14493, Atp6ap2, Med14, Gm14634, Gm14636, Slc9a7, Jade3, Araf,
Mir5617, Klhl13, Gm14523, Akap17b, Rpl7-ps9, Rpl39, Gm14577, Stag2, Apln, Utp14a, Aifm1, Firre, Pabir2, Rtl8a, Rtl8b, AW822252, Ints6l, Htatsf1, Arhgef6, ENSMUSG00000081896, Mcf2, Sox3, ENSMUSG00000087565, Cdr1os, Gm53013,
Mtm1, Gm14723, Gabra3, Gabrq, Haus7, Abcd1, Idh3g, Ssr4, L1cam, Flna, Atp6ap1, Plxna3, ENSMUSG00000015290, Slc10a3, Mtcp1, Brcc3, Cmc4, Rab39b, Gm25421, Pls3, ENSMUSG00000084202, Arx, Pdk3, ENSMUSG00000081796, ENSMUSG00000083789,
Ophn1, Pja1, Gm21986, Zmym3, Taf1, Rtl5, Rps4x, Cited1, Gm14858, Hdac8, Xist, Ftx, Uprt, Zdhhc15, Pgk1, Cysltr1, Brwd3, 2810403D21Rik, ENSMUSG00000083210, Dach2, Diaph2, Pcdh19, Cstf2, Trmt2b, Drp2,
Gm15154, Gla, Hnrnph2, Armcx4, B230119M05Rik, Armcx1, Bhlhb9, Bex2, Zcchc18, Gm15040, Radx, Rnf128, Morc4, Rbm41, ENSMUSG00000086441, Tsc22d3, Tmem164, Chrdl1, Capn6, ENSMUSG00000105967, Apex2, Tro, Maged2, Gm15138, Fam120c,
Tspyl2, Prdx4, Gm15172, Sms, Mbtps2, Cnksr2, Map7d2, Pdha1, Adgrg2, Phka2, ENSMUSG00000088709, Syap1, Pir, Vegfd, Prps2, Frmpd4, Hccs, Gm15246

Transcription factor: Olig2 (oligodendrocyte transcription factor 2)
